# signaling receptor complex adaptor activity (GO:0030159)

Organism: Rattus norvegicus
Source: miEAA, GO Annotations indirect mature

microRNAs (4):
rno-miR-139-5p, rno-miR-290, rno-miR-29a-3p, rno-miR-30a-5p
